# NFKB1 (nuclear factor kappa B subunit 1) (part 3 of 8)

Organism: Homo sapiens
Source: GTRD 20.06
Method: at least one ChIP-seq meta-cluster of the factor in the promoter, -1000 to +100 bp from the transcription start site

Bound genes, continued:
GNA12 CCDC186 MIR4328 AL683887.1 SZT2 SLC4A11 MIR4777 RRAGB ENSG00000235586 NOC3L COQ10A HEXIM2 GACAT3 DDX18 NEB YIF1B SLAIN2 ARL4A RPL12P25 SYNM TXLNB SNORD101 GRIPAP1 RGS20 MRPS17P3
CTSK ZNF181 SYNGR3 MTCO1P45 AC040169.3 RNA5SP145 KCTD11 LOC105374989 SHISA3 AL049597.2 ENSG00000224110 TXNL4A KDELR1 MYC MINCR SCHIP1 LINC02292 TRAF7 ENSG00000275630 OLIG1 MN1 ENSG00000237806 ENSG00000234489 Z93930.2 AMDHD1
IRAK1BP1 CYB5A ENSG00000230084 CDC37L1-DT ENSG00000232486 MARCHF9 ENSG00000251680 SYCP2L TOGARAM1 PPP4R2 MTURN SACK1D AL732292.2 RWDD3 CRHBP SNX21 ENSG00000236107 AL161937.1 RNA5SP412 LINC01168 VPS29 ATF7IP2 ENSG00000268790 STK35 EML2-AS1
ZNF18 TSNAXIP1 ETV1 TBC1D10B IL5RA BABAM2 AL359710.1 PI4K2B NT5C3B DOCK8 TMEM269 CEP83 PRAMENP TMEM51 ADORA2B AC015912.3 MBD3 COMMD6 RNU6-107P ENSG00000274547 DHODH RNA5SP379 SGK3 RPP14 ENSG00000272969
SEPTIN7P13 TSLIG3C RNU6-854P FMO1 CLN8-AS1 STXBP5-AS1 FLCN SLC37A4 OR1L8 PLA2G6 MAP3K9-DT OTOF SRD5A3 N4BP3 ENSG00000213888 LINC01260 MRTO4 SGSM3 MTRF1 AC083900.1 HSH2D GFPT1 ENSG00000236527 PITRM1 ENSG00000268870
ELF2 LTA4H PRSS36 AC118553.1 ENSG00000206120 E2F6 AC005261.2 ARPP21-AS1 ENSG00000231211 TIMM29 DCAF11 CADM1-AS1 CFAP44-AS1 STK38 PRR3 LOC729141 PHLDA1 MIR4492 AC004080.2 PIGR VEZT ENSG00000263300 TMEM108 ENSG00000258769 AC135782.2
AGPAT3 NPM2 RNA5SP248 RNA5SP499 USP21 ELOCP23 ZBTB16 AC009120.5 CELA2B AC010181.2 MIR5706 CSAD TCF12 FBLIM1 RPS27AP6 ARHGAP44 MACROD2 FNDC5 CCDC137 FKBP4 ITGA6 TRAPPC4 AC012531.1 HMGN3-AS1 CCDC148
SEM1 PPFIA1 ENSG00000234041 ZNF702P DCLK1 SPECC1 AC018521.6 NOP16 MIR548AL BMP8B CAPN10-DT ENSG00000281039 DYNLRB1 PRRC2A GULP1 AC013448.1 IQSEC1 CCDC191 ENSG00000253493 SCAND3 RN7SKP9 RNU6-1024P COX6B1P6 RPL12P6 RNVU1-14
E2F5 CDC50B MIR4500HG AL513320.1 SMYD1 UBE2D1 EIF3G ENSG00000229666 ENSG00000226200 HSPE1-MOB4 TRIM31 SYTL3 TEN1 MIR4711 SZRD1 DRAM1 RNU7-110P FOXRED1 MFSD2B GLYATL1P2 CLEC2B VIP IDH3G UCKL1 IRF3
TYK2 ENSG00000111850 SH2D4A TCEAL1 DNAJC5B ENSG00000271428 LCMT1-AS1 LPAR2 ENSG00000260404 COG8 ZNRF3 TM7SF2 TBC1D4 RPS8P4 ENSG00000272410 ENSG00000270708 LOC124906013 MT-TS2 ENSG00000238045 ENSG00000256825 NEK4 SNHG33 CLU CCDC112 CAPN3
EIF3A ENSG00000224505 STAMBPL1 LACC1 FAM241B LINC00583 IGSF3 ENSG00000248846 AC090572.3 COXFA4 BCAT2 PNKD AL163051.2 SEMA5B BATF NASP ENSG00000235944 AC015726.2 ENSG00000248101 DEDD MYO1C AC087277.2 CA13 PEX11B AHCYL1
ENSG00000224117 ENSG00000272714 TRPV2 LINC00856 PIN1-DT AC105020.5 ENSG00000277327 LINC01809 ENSG00000280362 CCDC6 NUP58 AC025465.4 FBXO36 RPUSD1 ZNF711 CCR5AS PHF7 ENSG00000158169 PIP5KL1 MRPL19 FSTL3 ENSG00000255054 OTUB2 RALGAPA1 SARS1
PHB2 MFHAS1 SPP1 MIR1262 AC009309.1 RPTN RNU6-70P R3HDM2-DT SDHC AIG1 CDC6 SCAMP1-AS1 RNU6-1130P AL627443.1 S100A6 RTP1 SLC60A1 GPR150 CYP4Z1 LOC124900497 CPOX LINC02402 PBLD UGDH-AS1 UBA6-DT
HYCC1 EIF2AK3 PAAF1 L3MBTL1 ENSG00000256769 CARNMT1 ENSG00000236386 ITGB4 PDIA4 AC078922.1 PIGF HHIPL2 AC040914.1 IRAG1 AC005696.2 LINC01090 ENSG00000248807 ARHGAP40 CDC42 CCDC177 RNU7-59P RAB22A PCA3 ENSG00000217272 MRRF
SF3B6 TNFRSF10C EIF3EP2 RAP2C-AS1 AC027682.2 RAB31 EXPH5 HTATSF1 SETD5 GGNBP2 PAQR9-AS1 ENSG00000273373 AC011333.1 BRD2 NDUFA3P2 SLC25A42 SPOUT1 ENSG00000280178 GREB1L ENSG00000258813 SLC71A3P DACT3-AS1 RAB33B RNU6-1047P IGLV3-21
ZNF362 KRT18P25 UBTD2 MID2 ENSG00000254104 RNASEH2B ENSG00000253669 ENSG00000278914 PSMA4 MVD ENSG00000231884 ENSG00000255443 LINC02891 VPS72 PHLPP2 RABL6 ENSG00000144785 RPF1 GPRC5D-AS1 TEX30 MIR4526 ENSG00000236703 DHX16 ENSG00000217195 AL356019.1
DENND1A TMEM8B ZNF229 LINC01492 AC008592.2 RPSAP24 ENSG00000233020 KLHDC3 USP8 KRABD1 SUMO4 ZNF213 ENSG00000269646 GDF9 ENSG00000271629 NOX4 TBCB TADA3 LSM7 AC020910.5 TMEM132A ZMYND12 PDP1 MIR4515 SNX33
FHIT TNFRSF18 RNA5SP452 ENSG00000224888 ENSG00000225039 AC093152.1 PTPN7 ING2-DT AC096759.1 FST AL035045.1 RNF19A TERF2 TMEM165 BICD1 FOXE1 AL353743.2 ENSG00000280187 MIRLET7A1 RNU6-640P MEPCE SULT1C2 RABEP2 CENPV ETV5
CNDP2 WIZ ENSG00000227854 CNGB3 ENSG00000245261 SCPEP1 ENSG00000258114 AL133230.1 RPL36AP23 MED16 PARLP1 SGK1 RPL19P7 TTL AC002094.2 CACNA1A MSS51 SF3B1 SRF SH3BP1 AC096586.2 PIBF1 ENSG00000256678 ADSL FANK1-AS1
TAPBPL SNX9 SERINC4 TRIM44 CAPN5 RPS20P23 PHF12 RNA5SP503 AOX2P CD36 ACAD10 ITGB7 RPL21P25 KIAA0586 ENSG00000235280 MCTS2 TAFA3 BCL11A FLJ16779 ENSG00000272639 DNMT1 USH2A LINC03065 LOC124900179 SPAG9
MTCYBP22 PGAM1 MSL1 DUS2 GPR199P ATP1A2 RN7SL592P MORN2 AC106706.1 ANXA1 ENSG00000236261 ENSG00000279205 CD74 SNORD58A MOCS2-DT ENSG00000257935 PDP2 AC010511.1 REST SLC7A2 ANKRD20A11P INF2 MT-ATP6 VN1R18P FAM20A
FDPSP5 IL10RB KPNA1 EXOC3 TEX14 ZCRB1 AC005332.1 LPCAT4 INTS6L-AS1 RHBDD1 NR4A3 CDH23 PIERCE1 NBPF11 NCSTN SFXN4 OSBPL10 SPMAP2L NAA25 AC008635.1 LXN ENSG00000273270 RN7SKP256 CHD1 LGALSL
ENSG00000260795 MTND3P13 PPM1M GBP2 PHKA2 MOK FHL1 NT5C2 ENSG00000103472 MIR548G AC026124.1 RPSAP4 MIR574 RPL23AP21 TNFRSF11A GIT1 GPR19 AC108463.3 RPL21P69 AFP CHCHD4 ARMCX5 RHBDD2 ENSG00000279423 TTC3
MIR9-1HG EHMT2-AS1 ENSG00000277694 LRRC17 BTF3L4 RNU6-1326P AC044839.2 CHST9 SHROOM4 LMAN2 POU5F1 AL359238.1 PIMREG LOC124900228 RN7SL799P MIR191 WNK1 ENSG00000275254 OR4D8P ENSG00000228350 RNU4-2 NDRG3 TMEM190 ENSG00000277427 ENSG00000265099
LINC02236 AC010175.1 ANXA11 GNAI1 NUP62 STEAP1 LMBRD1 TUT4 PNP ANXA2R MIR4659A AL356414.1 WEE2-AS1 RIGI AC090987.1 SNX11 GABRA6 IFITM2 CDCA7L CASP2 ENSG00000239828 HSD17B10 ACAD9 ZER1 LIG1
ZCCHC12 LRRC8C-DT HDAC11-AS1 ENSG00000232901 LOC102546299 PRKAR1A UBE3A CENPK MAPRE3 PRKAG1 ENSG00000271412 HIRA COX6B1 CFAP54 CBY2 TMEM9 EMG1 ENSG00000248288 HTT GARIN5A PFAS OR10D5P MED22 ENSG00000282682 LAMA1
MYH11 LINC01833 AL356019.2 BCO2 CC2D2A AC121338.1 LINC01363 MIR1179 GSG1L2 TTC21B ENSG00000223508 ITFG2-AS1 SLC5A2 CRK CC2D1B ELOVL5 ZNF710 YAE1-DT ENSG00000279507 ENSG00000251569 CCDC66 AC022146.2 MT-TH NOP2 SMAD4
ENSG00000251135 ALKAL2 LINC01802 HGH1 HSPD1 RNF111 AC087276.3 MTND4P6 CFTR TRPM8 ENSG00000231747 ENSG00000214788 SMARCD1 ENSG00000279633 GSKIP TFB1M FRMD4A UBLCP1 MRPL54 SYN3 KRT15 ENSG00000263862 ENSG00000271616 MIR132 MS4A4A
LINC02965 DOCK2 SNORD43 PARP12 GPR162 GNRH2 PDXK SLC35F3 ENSG00000278655 ENSG00000260000 ADRA2C ENSG00000256262 B3GALNT2 C17orf107 SMURF2 DISP2 S100A10 TENT5D SEPTIN11 DRGX SVIL MB TAGAP-AS1 AC118658.1 AC015849.2
ENSG00000279925 DDIT4 PCSK1 KBTBD6 C8orf74 MGMT SUPT3H ZC3H12A STK10 DACT1 ATPAF1 BID ABCA2 ZNF540 ESCO1 SEC63P1 ENSG00000229140 CAPN14 DNAJA4-DT AL136114.1 GCLC WDR70 PATL2 IQSEC3 SLX4
PCED1B-AS1 BTN1A1 ANKAR P2RY8 RN7SL369P SEC24B LPAR6 ATMIN ENSG00000276859 MTCO1P15 ENSG00000280354 FAM234B MIR4288 TTC5 CCNB2 ENSG00000240050 ENSG00000280649 CD37 PRCP NSA2 AC020659.2 ENSG00000235469 CRISPLD1 EIF1B ENSG00000272741
ENSG00000281501 SKAP1 PSRC1 BNIP3P36 EFNA1 ENSG00000242136 ARHGEF17-AS1 AC023983.1 CIDECP2 NR1H4 RANBP1 METTL3 CHAC1 ENSG00000251244 ENSG00000231715 ZBTB7C PARD3B MRPL33 ATP8A1 HLA-DMB MIR4281 ENSG00000279489 LOC124900284 AC092440.1 RPL7P45
SRM COX7A2L KIAA1143P2 AC091814.1 LNP1 CCL3-AS1 ZNF524 VIRMA-DT FAM193A IL17B RINT1 RUFY4 EEF1D ENSG00000204637 MATK CYCSP52 UHMK1 GASK1B-AS1 CCDC33 MAPK1 TXN ZNF496 LY6K TMEM106B LRFN4
TRAIP LNX1-AS1 DCC EFNA4-EFNA3 AP000942.2 MARCHF2 ATP5PO AC034238.2 OXLD1 ING4 ENSG00000253390 NRXN2 GLIPR1L2 AC046130.1 ENSG00000237499 RTN4 MATN3 ANP32B CALR3 MMP27 RNA5SP485 PCNX1 ENSG00000236244 ZNF19 SCAND1
ZNF789 AP002505.1 ATXN7L3-AS1 RNA5SP440 AC090696.1 MIR16-2 ENSG00000226604 SLC12A6 MED27 UQCRFS1-DT NXPE2P1 ENSG00000266306 ENSG00000243538 GPBP1L1 DHFR AC008083.3 ENSG00000259405 SCUBE1-AS2 VMAC SYNJ1 LINC00954 VPS16 PAOX ARMC5 PRM3
RAB6B AC091153.4 AL627171.1 ZC2HC1C TTN TP53BP2 ENSG00000255535 NXT1 ZNF833P ZNF485 ANKUB1 AC233266.2 LDHAL6B PPIAP91 PFKFB2 AL356421.2 SEC14L6 PRSS53 SHF ENSG00000267905 PI4KAP2 AC104823.1 DNAJC10 ZBTB5 OTUD1
TRDJ1 TK2 RN7SL405P CREB3 TSACC CPM LCN10 LSG1 AC011445.2 IFT81 MCPH1 TUBB8P2 CCDC150P1 MPP1 ENSG00000225969 LINC01285 DPAGT1 SEC22C ENSG00000237612 FASTKD4 UBOX5 ENSG00000255182 RGS10 TYW2 RNF19B
ACSF2 RO60 ENSG00000253271 ENSG00000256966 MLPH ENSG00000280155 RNU4-15P TATDN3 BORCS5 RBM22 BATF3 AC106745.1 ENSG00000264193 DAOA TRAJ59 ENSG00000272525 CHROMR ENSG00000283196 AL139035.1 BANF1 AL392083.1 AL161772.1 RNU7-187P FBXL20 AC133550.3
HMGXB4 HINT1 LINC02498 RBM8A MCUR1 CAPN13 COPS7A MICAL1 RANBP3 UCK1 LNC-LBCS ENSG00000283138 ENSG00000229922 RNU6-652P POMT2 IL7R NHS-AS1 ENSG00000277981 ZDHHC6 YIPF4 ENSG00000262304 RPS2P18 EDDM3B SEC22B ARHGAP19-SLIT1
XRN2 SPRED3 LAYN SYAP1 NELFA LOC643381 SRP19 RPL23AP66 ENSG00000261614 ARAF RAD23A TCP1P2 AC009495.1 PRKCD ZNF580 PTHLH SRP14 H2AC25 CROCCP2 CFAP251 ENSG00000244065 RPL15P13 AC068724.1 ENSG00000234476 AC108693.2
TOP1 ENSG00000283576 LOC100533628 ENSG00000228044 UBP1 ADRB3 MUC5B IL23A ENSG00000205424 LPGAT1-AS1 ZC4H2 AC016526.2 ENSG00000282852 LDC1P COA3 DPF2 ENSG00000235050 RAB33B-AS1 AC026782.2 CYP11A1 ZNF383 GRPEL1 ENSG00000233797 ENSG00000164616 MARCHF6
POLR2J2-UPK3BL1 SLC13A3 ZNF792 GCA GPX6 DMRTA2 RNA5SP282 RPS2P36 ARID1A ENSG00000258785 GAS6-DT AC006960.2 ALDH3A1 NKAPD1 LINC02945 AC087477.3 AC099524.1 PTPN14 OTUD6A RHOXF1P1 HARS2 TPSG1 FANCA MTHFD2 ATP1B1
MYO9A STAM2 LOC101928893 ARHGEF38 PGC RN7SL553P XKR4-AS1 TMEM223 RBFOX2 ALG2 AC008878.4 RND3 ENSG00000236123 DEPTOR DDX5 ENSG00000256950 SFTPA1 JAGN1 DDX46 ENSG00000279908 AFF1 PARP8 SC5D RN7SL342P GEN1
ENSG00000269476 RAMP1 MED17 ENSG00000259474 ENSG00000256155 ENY2 RRAS POMP FAM117A AC245140.2 SLAMF1 OCIAD1-AS1 CENPU DHDDS RBM28 AC009495.2 PCDHGC3 ATP6V1B2 GLRX CCR4 DUTP3 PNRC1 ENSG00000279791 SCMH1-DT GOLM1
BTBD3 DUSP9 SPATA6 THUMPD3 NOG MIR3938 THAP4 ATOSA USF3 ENSG00000283245 AC027682.4 SIRPD TARS1 RPLP2P4 BTD ABCC5 ENSG00000253535 HMGN1P23 DLX2 RMC1 NRXN1 GPC5-AS1 ZNF347 SNRPA1-DT FOXP1
PHLDA3 TEX12 HHATL-AS1 EGFLAM-AS4 RN7SL751P ENSG00000258622 MTCO1P52 ZNF775 ENSG00000257345 CLEC7A OR52J2P PROSER1 ENSG00000254949 LINC01470 MT-RNR2 ENSG00000283533 HNRNPA3P15 TIPRL RPS6KA3 ENSG00000214141 ATP8B1-AS1 STARD9 ENSG00000229918 SNORD8 MARK2P19
AREL1 DGKH RNA5SP410 RN7SL359P COX10 BBS2 OR10H5 PRAM1 RN7SL431P ENSG00000275448 MEGF10 ENSG00000218143 ENSG00000232455 RNF130 CH25H ENSG00000268400 GPS2P2 ERGIC1 LOC100129434 CTSS ENSG00000226773 AUP1 ZBTB43 SRRM5 ENSG00000279771
PCMTD1 ENSG00000260899 SPACA9 MIR210 HMGN4 ATP6V0A4 CLDN1 LINC02321 SLC11A2 FDFT1 TARDBP GLT8D1 SLC43A3 FXN UBR2 API5 ENSG00000275029 KRTAP6-3 CENPPP1 TNPO1 OLAH ANKMY2 SOCS5 MELTF-AS1 MPV17L
RAPH1 RN7SKP276 CARMIL1 ZNF180 KRT18 FRMPD2 GNA11 CFAP53 ENSG00000258230 COX7A2 TSPOAP1-AS1 IRF2BP2 MIR5694 TMEM177 HIF1A-AS3 ENSG00000279454 LOC105373175 FBXW11P1 PIGT ENSG00000215409 PALM2AKAP2 MARCO B4GAT1-DT RPL13 SLC35A5
LIMS1 UNC13D AC067930.1 RC3H1 DDC-AS1 SOWAHCP5 LOC107985432 MYL10 AC007993.2 ORC3 HAVCR2 MIPEPP3 RTEL1 ADISSP SMNDC1 ENSG00000246283 DLG1 CFAP90 UBE2FP3 AMIGO3 ATOSB DYNC2I1 RLIG1 SNORA4 NPC2
PPEF1 CHN2 ATP8B4 GLYATL3 ENSG00000276089 RPS2P16 LOC100422493 STX5-DT MIR6738 RPL5 CD2AP RN7SL121P LOC100287290 ENSG00000244513 RNU6-581P ANKRD34B FOXO1 NUP133 CLCN5 DDIT3 AC012181.2 LINC00609 MIR548AU ENSG00000279834 SULT1A1
OAZ3 IL16 RNF10 CCDC92B LOC105374593 C7orf25 CRLS1 AL080284.1 NENF FIBCD1 SMARCD3 ABCC3 AC137590.1 CALM2 PDIA2 FAM8A1 LAMB1 PHAF1 AC013468.1 MAK AL449983.1 NOTCH3 AC010731.2 AC105137.2 TRAF3IP2-AS1
AC017083.1 TMEM62 AC005005.3 NFKBIL1 LINC00200 RABGGTA PLEKHG4 CLEC4A U2SURP-AS1 ENSG00000226965 ATP1A4 ST3GAL5 CHURC1 ZNF414 SLC52A2 RN7SKP199 ENSG00000233648 ENSG00000280134 ENSG00000230555 MIR4666A ERCC1 AC008906.1 ELL2 RAC3 HAO2
ETV6 RNU2-6P LRRC19 ENSG00000264630 CHCT1 DANCR PCBP2P3 SNRNP70 PDE2A AC079305.3 RIMOC1 ARHGEF3 TSEN2 NINJ2 MIR762 MED7 DYNC1LI2-DT KDM7A ENSG00000235028 ST3GAL4 KRT8P14 RHOB ENSG00000196383 MIR610 MUCL3
DCTN6 CAPN9-AS1 ADGRA2 CNTNAP2 LOC124902573 HIVEP1 NAA16 CPB2-AS1 RPL21P4 AC105206.1 TSNARE1 ENSG00000259066 BCRP2 EYS ENSG00000241907 CYTH1 RNU6-333P KC877982.1 IFT88 LINC01513 ENSG00000270917 ENSG00000253567 LOC100422564 INTS4 ENSG00000262141
Z99572.1 STEAP3 LOC105373888 NEURL2 GYPC GRHL2 SAR1A AGAP1 ABHD8 LOC124902280 MIR583 CGGBP1 ENSG00000245552 SDCBP RNU6-643P SFMBT2 RDH14 CYS1 LOC105379829 CCDC88C GJC2 AC130343.2 RN7SKP265 SNX1 PTPN3
LOC124900265 MAPRE2 SORCS1 CTR9 LRRC57 SCAT8 ENSG00000259984 ZNF793-AS1 AC026471.3 TIPE2 AC123595.1 OR2G1P SLC12A5 MSRB3 MKKS PNPLA2 ERN1 FRAT1 APP PPP4R1 ENSG00000198526 PTGR3 ENSG00000256704 SLC5A4P1 LRP8
SLAMF6 ENSG00000259316 MIR4637 MIR4645 METTL2A NUDT14 TAF15 ACAA1 CLNS1A RBBP4P2 GLIS1 GART ENSG00000235289 EPHA6 ALKBH6 PARD6B USP41P ENSG00000267120 ENSG00000228175 MYLK LOC124905349 WDR24 LINC02013 ENSG00000251802 LOXL2-AS1
IFNB1 BTG3-AS1 RN7SL827P ENSG00000232355 ENSG00000271180 ENSG00000213159 MARCKS SRBD1 HEY2 PPP3CC ENSG00000254287 ENSG00000253882 COPZ2 FHAD1 AC068413.1 ATP6V1C1 PALS1 PDE4C ENSG00000279544 HORMAD2-AS1 FUOM WNT1 RNU5B-4P INE2 PFKFB3-AS1
VSIR C15orf61 CTU1 BCORL1 ENSG00000259430 CREB3L3 AC110603.1 AL136982.3 RN7SKP13 CGB7 GK5 ENSG00000267282 TPD52 MIRLET7F1 TMEM254 ENSG00000179082 SLAIN1 RPL4 ANKHD1-EIF4EBP3 TP73 RNF123 AC009806.1 SMIM35 EEF1A1P10 AL355482.2
SMIM9 TRIM28 LOC124900450 CCDC12 PSPC1 HS3ST4 AC110285.6 DNAJC15 RPL13P5 POLR2J2 HS6ST3 ENSG00000256632 BAG3 EMILIN2 CCDC81 ENSG00000258285 CLUL1 ITGAE TRAJ47 AC004832.4 MFAP2 DAPK3 SLC16A5 MFN2 LINC00311
SHFL BNIP3P40 LINC01255 ARFRP1 ENSG00000229036 ENSG00000260678 PPFIA2 ENSG00000250031 ZNF587 C2 CCDC194 PALM3 TMEM218 ENSG00000206854 GUCY1A2 SPATA18 AC126763.1 ENSG00000231739 IGHVII-60-1 GREB1 ENSG00000151611 AC015712.1 SP110 AL357140.2 VAC14
LOC124900353 CYBRD1 ENSG00000260572 DIP2B ARRB1 AL035420.3 ENSG00000258743 ZNF235 PRRC1 TAGLN3 ENSG00000229017 STARD3NL TRAPPC11 EPN2 TNS1 PCID2 ENSG00000237436 CCNA2 RN7SL789P IFT122 SETD3 SIPA1L3 NEK1 ENSG00000256206 AP000347.2
TPRKB RNMT AFDN EHBP1L1 ENSG00000212127 MTCO3P47 ENSG00000270710 EXOSC5 ENSG00000282907 TMEM263-DT LCT-AS1 ACP2 FPGS SH2B3 ENSG00000267598 PRORSD1P AL121992.3 AC239799.1 GTF2I-AS1 LINC00706 APEX1 UIMC1 ENSG00000225170 UBQLN2 RNU7-22P
TRIM23 AC013714.1 RPL7P44 PCSK4 WDR49 LOC100421308 TENM4-AS1 DAD1 LOC124900519 PTPRD CLEC2A RLN2 RTCA RN7SL378P TUG1 ENSG00000248334 RNU6-299P CCNA1 ENSG00000280242 RPP38-DT PDS5A RHPN2 LAMTOR1 ENSG00000234680 APBB3
NR2F2 ENSG00000258082 CCDC43 UROD HMGCS1 RNPS1 SNX19 ENSG00000237021 BAZ1B MIR6815 MROCKI ENSG00000236431 TMEM109 GPX5 ENSG00000245059 MIR664A LOC100419293 BOP1 DENND2C NBPF25P ENSG00000231170 PDHA1 AZI2 MARS2 PRSS56
LOXL4 LINC00539 NTF3 RFX1 TPRN SNX18 NUB1 TMEM127 IFT140 RPL13P8 TRIM2 ENSG00000246627 LOC124903916 AC008280.3 COPS5P2 ENSG00000204529 FBN1-DT ZBTB1 IFT22 ENSG00000261029 ENSG00000171714 AASDH GJC1 KIAA0930 EVA1C
MAB21L1 APELA CYP27A1 UBXN6 ACTR6 AC125807.2 ZNF687-AS1 WBP2 IGLVIV-65 TFDP2 RPS26P30 ENSG00000279349 CSGALNACT1 AFG1L SNX24 LOC124900339 P3H4 RCAN1 FOSL2 CDH16 ENSG00000241462 RAD52 LINC02393 FUT9 ANP32AP1
RPS6 FSCN3 RN7SL582P ANXA13 ETFDH AC040896.1 BTBD10 METTL18 LINC02475 KRABD3 AC079790.1 RGS16 LRPPRC ENSG00000253549 RASSF5 PKM DNAH11 ENSG00000229970 ENSG00000279605 SYNGR2 ENSG00000282890 CFAP52 ENSG00000241035 ENSG00000214369 RPL26P35
CCT6A SEC16A ENSG00000278983 SMYD3-AS1 MAGT1 TM9SF4 ALKBH7 MIR4733 ENSG00000266673 DKK2 AC010198.1 CTDSPL2 LOC124903419 PRORP PCYT1B ZBTB24-DT SLC45A4 TMEM266 UBR4 KAT6B PLXND1 ENSG00000229582 LINC01993 ENSG00000233723 ENSG00000252136
HOOK2 ITM2C HNRNPA1P70 CLCN6 APOL2 GPR137C TYW1B ENSG00000268983 LSM10 ENSG00000283669 AL023806.2 PIGB CLDN12 GPCPD1 ENSG00000148362 ENSG00000230647 ENSG00000250770 GCFC2 ENSG00000267582 REXO1 OARD1 C1QTNF7 NUCB1 RNA5SP85 PYDC1
ENSG00000259096 VWCE SERPINB11 SNORD94 BEX5 RN7SL812P SEPTIN7 ENSG00000254952 MID1 CCDC163 PGM2L1 TAS2R31 PGAP1 GLA CEP95 ENSG00000269755 HLF LINC01567 RGS3 TRAFD1 AC114808.1 RNU7-195P ADAT1 SELENON KCNV1
IPO7 AL031668.1 ENSG00000250244 ENSG00000280329 LOC124904809 ENSG00000250620 IFT38 ENSG00000259100 LINC00863 ENSG00000235174 MIR1303 IRF1 ZSWIM3 SMAD6 FXYD2 CCNT1 PAGR1 KIAA0319 TYW3 DCDC1 AC026474.1 ENSG00000223012 CCDC39-AS1 MAF1 ENSG00000267764
ENSG00000234262 PPM1A STAC ENSG00000233578 ENSG00000241825 ENSG00000236409 AC092127.1 GADD45A UNC5A ENSG00000234076 LOC124900275 OGFOD1 HNRNPC CCP110 ENSG00000274755 ENSG00000271159 AL160004.1 AL031985.3 RNU4ATAC10P IPPK ZFP57 C6orf89 RNA5SP445 MIR514B GALNT9
PRELID3BP8 SUZ12 ACSM1 RN7SL748P ADGRF4 ENSG00000270084 DTNA BBS10 GET1 POLR2I RPL30P5 NEMP2 ENSG00000278863 AC073896.5 ENSG00000236086 PKIB ENSG00000280308 GKAP1 TNS4 ATP6V1G2 BUB1 CYP21A2 ENSG00000269939 INHBA-AS1 FRG1HP
PNMA8C CCDC159 BAG1 FOXD1 NQO1-AS1 IQCH-AS1 CDC27 ENSG00000259242 ZNF366 PBX2 LIAT1 LOC100505942 RPL17P7 ZNF805 VWA7 DYSF ZNF548 AC023632.6 ADORA1 USP54 ENSG00000260033 MMP26 ZDHHC5 SDC4 AP003419.3
LTBP1 MRPL34 ZNF396 LOC100422418 ENSG00000200895 SUPT20H TIGD1 RBM15B PDE6D DNM2 ENSG00000269552 HNRNPH1 SRC ADAMTS9-AS2 CCDC13 ALDH9A1 ZNF598 IFT46 AL365258.1 SRCIN1 MTPAP BHLHA15 ENSG00000253819 C1QL3 PAF1
IFI44L SGCB BCL9L NTMT2 BBS5 ENSG00000266501 FMNL2 AC012676.3 AL512488.1 ENSG00000239719 SMIM2-AS1 AGER AP003354.2 FGF14-AS2 PSMF1 ERCC8 MIR3661 ENSG00000254699 TGFB2 ZNF333 TAF1A AP3B2 EDARADD ENSG00000257622 ENSG00000265118
ZNF12 TRDN OR4A45P MTMR1 AC005703.1 LRRC28 RPL7P50 FNDC11 ADORA3 ENSG00000259068 ENSG00000177173 TCEA1 TYW5 TRBVB IGKV4-1 ARHGEF9 NRAP ENSG00000279432 SLC9B2 FUNDC2 RNA5SP268 ENSG00000214031 YAP1 ENSG00000249175 ENSG00000250900
RASSF1-AS1 RNU4-9P UXS1 ENSG00000213684 PRTFDC1 RSAD2 LOC124900398 RN7SL571P ANO2 MAPKAPK5-AS1 TNNT3 IKZF2 SLC2A13 HMGB1P19 ZNF300 ZNF8-ERVK3-1 SNAP25 TRIP12 FRG1BP NUDT11 SAMMSON CEP83-DT SNAI2 ENSG00000267744 CXCL3
PARL AVEN RTN2 IL6ST-DT ANKRA2 ENSG00000281593 TXLNG ENSG00000248113 PIGW AC068473.5 TCEANC2 PLPP1 RAB11FIP2 DALRD3 RNU6-823P DHX36 KCNMB2 TARS2 SLC5A6 STOML1 TUBGCP5 CEBPE CATIP AC008875.1 ATF1
LAMC2 MIR138-1 SLC34A1 ENSG00000267858 FAN1 IL4I1 ENSG00000279965 ENSG00000235371 ENSG00000249116 HSD17B6 LINC00654 NCS1 LINC02325 TRAV6 AC069185.1 ENSG00000253917 PSMC5 ABHD13 AC013553.3 ENSG00000254363 OSGIN2 MAPKBP1 SLC39A13 ENSG00000275198 DUX4L17
GOLPH3 MRPS18C RN7SL52P ENSG00000277460 SMIM10L1 HTN1 ART2BP KCTD3 IGF2R ENSG00000279734 ZNF746 AL138820.1 AGPAT2 AP001267.4 NCAPD2 EPHX1 CERT1 PANK4 SPTAN1 HYAL4 ENSG00000266155 ENSG00000272273 TINF2 INPPL1 RIOK2
ENSG00000280440 AL136987.1 ENSG00000279098 AL357033.1 ENSG00000259308 ENSG00000251838 RBM26-AS1 RABIF NLN CSHL1 LCMT1 ENSG00000233396 AC008808.1 CCNY MLYCD AC068672.1 DLD VTA1 ZC3H10 SNRPB MIR4436A COL4A2 SNORD88B ZNF558 RNU6-483P
NT5DC4 ENSG00000216723 AL606490.3 NAA38 SBDSP1 AC078889.1 ENSG00000231933 MIR548X2 MCTS1 HNRNPA1P64 ELFN2 PDE3B FOXN3 HSD17B14 AC131212.1 AL158835.2 FBXL22 LURAP1L-AS1 THYN1 PTK2 RNVU1-26 CLCN3 ENSG00000259943 CHRNA9 ZNF488
RBL1 AC091965.1 ENSG00000258570 GTF2IP12 USP12 H2AZ1 CD300E CDH1 ENSG00000271991 EPB41L4A-AS3 LOH12CR2 UBE2E3 CHD4 POLR1HASP ENSG00000272896 ENSG00000280032 SLC51B FAT4 PER1 WASF3 ELMO2 LOC105369187 LOC100419654 ENSG00000231188 BRAF
RPS10P13 ENSG00000229220 RPL9P27 BUD13-DT SLC22A5 SLC12A5-AS1 TULP4 RNU6-1327P OCIAD1 POLDIP2 RPL7AP17 ZSCAN16 CLDN23 PDGFB PLD1 STAG3L5P RPS17P15 SMU1 MELK MAP3K7 ENSG00000280294 JAK3 ENSG00000215297 ACBD3 MAU2
CXorf38 AC017116.1 DDX4 LRRC41 RPA3 CASP1P2 USP49 LINC02367 CRAMP1 ENSG00000254185 TEC MIR3202-1 MEGF11 LYN ENSG00000226440 ENSG00000265799 BBS4 HPS3 GAL3ST3 PPP4R3A MTCO1P19 ENSG00000250698 NKAIN1 TTF1 TOX4
HYDIN COL6A5 ENSG00000269019 IL1A RAB3IP-DT LOC100419458 HIPK1-AS1 STARD3 SNORA50B MIR5698 PIK3CD LINC02774 FAM89A PRPF38B UNC13B AC012073.1 DNAJB11 ENSG00000258870 DRAM2 ENSG00000272195 ENSG00000243295 REXO4 FBXO31 AL133247.1 ENSG00000215447
NDUFAF2P1 ART3 ENSG00000254079 THG1L KCNE1 RNU6-649P RNU7-1 ATP6V0C ENSG00000259579 HNRNPL NT5DC2 CDH17 RMP64 ENSG00000230024 MTND1P33 HYLS1 DUSP3 RNA5SP517 NSUN4 LIN37 ZCCHC24 AC034206.1 ENSG00000261431 CD96 CAMTA1
RN7SL273P AL354892.3 ENSG00000276722 RN7SL629P TRAJ3 IL24 PPFIA2-AS2 RUVBL1-AS1 MPEG1 TBR1 GOT2 AP001469.3 GADD45B ENSG00000214003 LINC01359 ENSG00000250913 ENSG00000236890 AC007879.2 RNU6-231P TAF1D ENSG00000230866 JDP2 ADCY1 RNU6-603P AC012508.2
ZFP36L1 AC000032.1 GID4 AC007950.2 NKAIN2 TUFT1 LCEP1 AL359258.2 CDC34 CPA4 UBR5 AC140481.2 PPP4R3B-DT BLVRBP1 MRPS16 NHLRC2 C8orf33 LOC124900526 ZNF443 ENSG00000244036 SERTAD3-AS1 ENSG00000267199 TEDC2 AC003092.1 RNF13
LPIN1 CYP26A1 AQR ENSG00000235108 SEPHS1P6 AC009902.3 TVP23A NAE1 AC087362.2 ENSG00000279789 KRTAP5-14P GAS2L3 ITIH3 ATP6V0D1-DT SMPD1 UBASH3A KAT7 ENSG00000261227 MTCYBP38 CTTNBP2NL MTHFD1LP1 SCN3A ADGRD1 VNN1 AC023302.1
ZMIZ1 ATAD3B AL121672.1 ENSG00000177822 ENSG00000241416 ENSG00000279519 ENSG00000270893 ENSG00000276100 AC008738.3 AL357314.1 ENSG00000258017 ENSG00000200708 VCAM1 ENSG00000226804 SPEF2 ACTR3B NUP107 ZNF529-AS1 RNU4-40P TMEM235 PELI3 SORCS2 NDRG2 IGFN1 ZNF785
DUSP5 SFXN2 RPL13AP27 MED11 ENSG00000260007 MBOAT7 NCMAP AK7 ENSG00000255014 RPS3AP11 YBX3 ENSG00000283549 AL450468.1 GABBR1 PAG1 TMEM52 RLIM ENSG00000236658 EML2 DEDD2 SELENOS ZNF521 LRRC8D OMD SNX5
PPARG ENSG00000240163 USP53 PURB HOXA13 LRP1 AL591167.1 FAM131B-AS2 CSTF1 SELENOW HADHA CXCL12 NDUFB1 ENSG00000263627 ENSG00000233464 RNU6-811P MAP4 MTA1-DT XIAPP1 SORBS2-AS1 CCDC146 LOC105372705 KRT8P31 CYBB DCTN4
MIRLET7I ENSG00000227532 ERLIN2 RECQL5 BCDIN3D-AS1 AL353771.1 TIPARP MAGI2 VPS41 UBA3 PRSS1 MDGA2 MACC1 ZNF385C EIF3K ENSG00000249433 ATF6B COA4 RNU6-268P DNAH10 KSR2 ENSG00000268186 ENSG00000282827 ENSG00000200131 PSMB8
SIRAL2 MAGEA1 LOXL1-AS1 FBXL14 DYNLT2 ENSG00000267519 RN7SL658P MIR4307HG RPL21P101 UBE2V1P4 ENSG00000283016 PEF1 NDUFB2-AS1 HPX CFAP99 PCDHB16 AEN RBM39 ZNF692 AP001062.2 HIC1 LRRN3 LOC105375971 AL139237.1 YTHDC1
LINC01115 ENSG00000236894 TMEM131L ENSG00000283528 ADGRB1 MICOS10 CCNI ZNF217 ENSG00000233825 LOC105372155 LRRC74B LOC105372430 AC022916.1 ATP2A1 INPP5F BAZ2B KPNB1-DT RAB3D TRIM64 M6PR MSRB2 MTND2P17 ANKRD22 TMEM109-DT WNT5A
NCR3 ENSG00000266604 ETV3L NIN EIF2B1 RASA4 ENSG00000236172 ENSG00000271250 GPI RPL7A ENSG00000243864 DYNC1LI1 SLC17A9 ENSG00000258608 REEP6 TFRC CSTF3 MKS1 AL138762.1 NDUFB5P2 IGHV3-38 TSPAN10 MZF1 RNU6-1282P SMOC1
TMEM70 BEND3P2 ITGA5 ANKRD10 IGF2BP1 ENSG00000274121 ENSG00000253582 CD300LD-AS1 SMAP2 ENSG00000260865 RERG ENSG00000275419 ENSG00000271621 ZNF543 ANTXR2 SLC1A2 AL162400.1 LOC101929657 MVB12A IGHV3-37 CELSR3 IQGAP3 OOSP1P1 RPL21P9 RPL17P27
NRIP2 ACACA FAM86JP CD247 ENSG00000236056 LOC124905119 LINC03057 ENSG00000225205 FCAR SLC2A3 AL031584.3 ANKRD49 XYLT2 BSCL2 PNMA3 FARP2 ITIH5 LAIR1 AP003064.1 FKBP14 ENSG00000279356 ENSG00000234336 ADAP1 H2BC21 C5orf15
CA10 ZFP14 RNU6-248P ENSG00000258691 CIMIP2C MS4A6A CCDC82 LINC01134 AP000936.1 HM13-AS1 AC104472.1 TCEA3 AL359979.1 ATP6V1F BCL10 MIR4520-2 TM4SF1 JPT2 SRP54 TXLNGY FAM169BP ENSG00000283511 GHRHR GGCT GARRE1
BNC2 ENSG00000243404 AKIP1 RRP1 AL807757.1 ENSG00000251015 TLCD3B ENSG00000227064 AC108448.1 CSRNP2 COL4A4 CLASP2 KIF26B POLR3K ENSG00000263535 ZNF518B VPS33A NPM1P48 ENSG00000224988 CBR4 PORCN-DT ABCA7 RIF1 RAB1B LRP1B
POLR1F LINC02582 PTGDS C13orf46 OR1A2 ZSWIM6 ZNF603P ZBED4 PET100 RPL23AP50 SH3TC2-DT OR4D9 CIPC RNU6-966P HS3ST3B1 ZNF565 ADCY9 AC046130.2 RPS3 LINC02017 ZNF736 BCKDHA AC090912.1 RNASEH1 MATCAP2
POFUT4 MYBL1 RYK ENSG00000255254 RPS20 DPH2 TMCO4 PODN AC008264.2 MAIP1 SNORA48 RUNX3 ENSG00000242147 RN7SL334P RNU1-55P SAMD4B ADPGK-AS1 BTG2 FER1L6-AS2 ENSG00000236318 SIRT4 COX7B AC108751.4 ENSG00000277108 APH1B
MRNIP MEIOB CSTA CIDEA LINC01342 CDC45 RNU6-58P PARP10 TOP6BL AC092376.1 AC013451.2 WNK3 ZNF836 AC008406.2 USP26 KLHL25 DMTN MRPL55 ADARB2 MLKL ZNF98 EXT2 LINC02404 SRPRA KLHL42
RNU6-474P ATRNL1 TIAL1 H3C6 EDAR SLC39A7 NFIB-AS1 UGT2A2 CNIH4 DYNC2LI1 OAT DDX59 CRACR2A AC073912.1 PTPRS FBXO10 CEP41 KIRREL1 SDHAP4 PKN2 NDUFA6-DT TEX15 ZNF106 ILDR2 TUBG2
RAD51AP1 PAPSS1 E4F1 GSTCD COP1 TOR2A B3GNT5 PRSS51 PNKP TIGIT ENSG00000264714 GPN3 FMO5 PAN2 ENSG00000279672 ADA ALS2CL MIR129-2 LINC01726 TSHB ENSG00000250536 CMBL AC104123.1 RPSAP3 TBXAS1
ENSG00000252139 PPP2R2B AKAP1 MIR5590 ENSG00000226064 MRPL44 DKKL1 SMC1A CYP1B1 ENSG00000279631 LRBA SCARF1 ORC4 MRPS18B ENSG00000282996 TAFA2 ENTREP1 PPARD SNORD55 MIR1302-3 UBA1 PHF21A ENSG00000234570 GRIN2A GNL2
NCR3LG1 RPL23AP79 GOT1L1 NFKBIA TMED2 CDHR3 PLEKHM1 BEND3 C11orf98 ENSG00000259088 FRG1-DT AC020559.1 DDX60L ATF2 RPL21P126 RPL9 DGKE PPP1R1B SNORD84 LINC00471 TRD-AS1 RPS2P37 SNORD52 ENSG00000279332 ENSG00000225447
C1orf220 BRWD1 RBX1 GDF15 CFAP43 ENSG00000270814 AC026785.3 CFAP141 ZNF597 ENSG00000272002 MED28-DT LY6L LOC105374524 RAB10 ENSG00000237585 TRPM2 LAMTOR4 AC106820.3 CRCP NUP50 TRIM17 RN7SL838P FOXK1 UTP11 TRPM6
AKIRIN1P1 MIR3192 AL355076.2 C19orf53 LINC01132 CCR3 AC009686.1 TRAF2 KLF7 ENSG00000279799 LINC02471 ENSG00000274235 GLIDR RPL10AP11 TENT5C-DT RGS12 TMEM95 GOLGA2 WRAP53 ENSG00000225328 FAM138B AL358394.1 MCAT AC104129.1 DNAH7
ARL5C SRGAP3 SLC66A1LP FGFRL1 FBXL2 PRRG4 ADAD1 RN7SL587P MIR4696 MIR655 ENSG00000183308 DCAF8 RUMY1 LOC100289479 AC023866.2 IL10RA SSH2 ENSG00000225549 KIAA0319L AC107884.2 LAMA3 ENSG00000267385 SLC35F5 PAWRP1 SNORA75
MED4 MED10 ZIC1 ST6GALNAC4P1 TSNAX-DISC1 MSRA ENSG00000255551 ZBED3 ZNF652 PRPF38A ISOC1 ENSG00000246596 YWHAEP7 TASOR2 CTNNA1-AS1 LOC124902081 ENSG00000260269 H2AC21 ENSG00000259347 MDH2 AC025165.5 ZNF260 GBA1 RHOT2 NIPSNAP1
